Organism: Homo sapiens
Source: Harmonizome dataset GO Molecular Function Annotations 2015
Set type: molecular function

Genes (76):
A2M, ACKR1, ACKR2, ACKR3, ACKR4, ACVR1, ACVRL1, CCR1, CCR5, CCR7, CD109, CD36, CD74, CER1, CHRD, CNTFR, CRLF1, CSF1R, CXCR1, CXCR2, CXCR3, CXCR4, ELANE, ENG, FZD4,
GREM1, GREM2, HAX1, HYAL2, IFNGR1, IL10RA, IL12A, IL12B, IL12RB1, IL17F, IL18BP, IL1RAPL1, IL1RN, IL20RA, IL20RB, IL22RA1, IL22RA2, IL23R, IL2RA, IL2RB, IL2RG, IL31RA, IL33R, IL36RN, IL6R,
IL6ST, IL9R, ITGAV, KIT, KLHL20, LTBP1, LTBP3, LTBP4, NOG, NRP1, NRP2, PARK7, PLP2, PXDN, TCAP, TGFB3, TGFBR1, TGFBR2, TGFBR3, THBS1, TNFRSF11A, TNFRSF1A, TNFRSF9, TRIM16, VASN,
ZFP36

Set: cytokine binding
Interacting selectively and non-covalently with a cytokine, any of a group of proteins that function to control the survival, growth and differentiation of tissues and cells, and which have autocrine and paracrine activity. (Gene Ontology, GO_0019955)
Link: http://amigo.geneontology.org/amigo/term/GO:0019955
